t99-vena-cava_male_2w
Rattus norvegicus (genes given as human orthologs), Harmonizome dataset MoTrPAC Rat Endurance Exercise Training

rat tissue sample identified by [tissue]_[sex]_[age in weeks] (Molecular Transducers of Physical Activity Consortium)

Set type: tissue sample
Association: gene-tissue sample association by differential expression of gene across tissue samples
Measurement: gene expression by RNA-seq

High expression (6):
GUCY2GP, ZBTB33, TNNC2, ACTN3, MYH1, MYL11

Low expression (9):
SPAG4, A2M, CXCR1, IGSF5, TACSTD2, ST8SIA3, JHY, DCUN1D2, FOXA2
